ubiquitin-ubiquitin ligase activity
Candida albicans SC5314, Gene Ontology annotations

Isoenergetic transfer of ubiquitin from one protein to an existing ubiquitin chain via the reaction X-ubiquitin + Y-ubiquitin = Y-ubiquitin-ubiquitin + X, where both the X-ubiquitin and Y-ubiquitin-ubiquitin linkages are thioester bonds between the C-terminal glycine of ubiquitin and a sulfhydryl side group of a cysteine residue.

Identifier: GO:0034450
Synonyms: E4
Parent terms: is a ubiquitin protein ligase activity
Aspect: molecular function
Evidence codes: IBA biological aspect of ancestor

Genes annotated directly: enables, IBA (6):
CAALFM_C100530CA, BUL1, CAALFM_C100540CA, BUL4, CAALFM_C304970CA, CAALFM_C401560CA
